Hypopharyngeal Neoplasms
Homo sapiens, DisGeNET, all sources

UMLS: C0020627
Class: Neoplastic Process

Score below 0.1, mostly text-mined (7):
- TP53 (tumor protein p53)
- CDKN1A (cyclin dependent kinase inhibitor 1A)
- FGF3 (fibroblast growth factor 3)
- GNAS (GNAS complex locus)
- LGALS7 (galectin 7)
- STIM1 (stromal interaction molecule 1)
- INTS2 (integrator complex subunit 2)
